Organism: Saccharomyces cerevisiae S288C
Source: Saccharomyces Genome Database phenotype annotations

Genes whose perturbation gives this phenotype (9):
- ARG82 (inositol polyphosphate multikinase): overexpression, classical genetics, impaired mRNA export from nucleus PMID:10683435
- MLP1 (Mlp1p): null, classical genetics, increased retention of poly(A)+ RNA in the nucleus PMID:21036941
- MLP2 (Mlp2p): null, classical genetics, increased retention of poly(A)+ RNA in the nucleus PMID:21036941
- NUP133 (Nup133p): null, classical genetics, increased retention of poly(A)+ RNA in the nucleus PMID:21036941
- NUP2 (nucleoporin NUP2): null, classical genetics, increased retention of poly(A)+ RNA in the nucleus PMID:21036941
- NUP60 (FG-nucleoporin NUP60): null, classical genetics, increased retention of specific poly(A)+ mRNAs (ASH1, IST2, TPO1) in the nucleus PMID:21036941
- NUP82 (linker nucleoporin NUP82): conditional, classical genetics, elevated temperature (37°C) PMID:15294903
- NUP85 (Nup85p): conditional, classical genetics, elevated temperature (37°C), increased retention of poly(A)+ RNA in the nucleus PMID:8816998
- YRB1 (Ran GTPase-binding protein YRB1): conditional, classical genetics, elevated temperature (37°C), poly(A)+ RNA accumulates in the nucleus PMID:7489726

Phenotype: nuclear export: abnormal
Export of proteins or RNAs from the nucleus.
